Immune_Kong10_1790genes_ImmPort_Anti-IgMvsControl
Homo sapiens, GeneSigDB

ImmPort genelist of B Cell Stimulation: Anti-IgM vs. Control 11/29/2010  Clustering: The absolute expression value of significant genes was evenly divided into three sections  then genes in each section were further categorized into up and down regulated clusters. This resulted in total of 6 clusters. Cluster 1 = high expression  up-regulated Cluster 2 = high expression  down-regulated Cluster 3 = medium expression  up-regulated Cluster 4 = medium expression  down-regulated Cluster 5 = low expression  up-regulated Cluster 6 = low expression  down-regulated

Tissue: Immune
Study organism: Human
Platform: N/A
Source paper: PMID 20460173, ImmPortAnti-IgMvsControl1

Genes (1165):
CAMP, DSG3, MPST, CHAF1A, IL7R, SRSF3, PSMD9, AP4M1, COX5A, RABGAP1L, TGOLN2, RASGRP2, LOXL2, TUBG1, AL928654.7, ANP32B, PGLYRP1, SETD1A, SLC3A2, LPIN1, PRKD2, MOK, HERPUD1, PRPF31, RPP14,
BCL2L1, RPS5, PIM2, TIMELESS, TGIF2, IER2, DLST, GABARAPL1, RAD51C, CYP2A7, CHRNA6, DHFR, TNP1, ATXN10, GRM5, SDC2, MAFK, TTN, CCNI, PCCB, LAPTM4A, B4GALT4, DDX17, VAMP8, DIAPH1,
SOCS1, RNF14, CD55, NMI, SMAD7, FCHSD2, BRD2, SYPL1, CPB1, DNASE1L1, GABARAPL2, ACSL1, INTS10, POLD3, ATXN2L, TNFAIP2, PLIN3, HLA-DMB, ACTR2, TMEM243, HMGCS2, PTPRM, GGCT, TMPO, MTHFS,
YME1L1, ABR, NONO, HOXB6, SULT4A1, SND1, AFF1, ABCC1, BTRC, SAT1, CD19, CSNK2A2, GEM, SHROOM2, DUSP5, CCNB2, NME2, MADD, NDUFS7, NR2E3, MIEF1, TAF6L, FYN, ZNHIT3, CLINT1,
RIDA, UNC119, PDK1, CAPN1, AIM2, GADD45A, ITGB3BP, GLA, TMEM87A, UCHL3, SLC7A7, SMPD1, GRAMD4, APEX1, SLC1A4, NUCLEOLIN, GSTP1, CCND1, CITED2, PEX7, MLH1, SMC1A, UQCRC2, RNF103, ARHGAP35,
CCDC6, NEK3, POLD4, ACLY, APOBEC3B, KLF12, HADH, NHERF1, PSME1, TAF1, IGF2R, PIK3R3, LY9, OCRL, SCRIB, TSNAX, MECOM, CFLAR, PMP22, EZH2, DESI2, MCL1, CD37, TAB2, ICAM1,
GSK3A, CBFA2T3, CTDNEP1, CDS1, PCDHGA3, TADA2A, RPE, CCNE1, ERF, DDI2, ANAPC13, EMP3, MSH6, SMAD3, HBEGF, BCL6, RAE1, STK38, PLOD1, TLR1, HDAC2, RALGAPA1, LSM3, PPP1CA, SRSF7,
GLS, XBP1, BIRC3, NCOA2, CIT, NUP88, GPNMB, TIPRL, KHDRBS1, ALDH5A1, MAPK1IP1L, DENND4A, ACTC1, PHYHIP, SLC75A1, MTR, MAP2K3, UNG, MKI67, PITPNA, PRPSAP2, PRDM1, SLC43A1, TPM4, EEF1AKMT3,
EIF3G, H2BC10, TMEM109, SURF1, MYOZ3, SLC11A2, PPP2R5C, RUNX1, PDXDC1, RAD51AP1, RFTN1, SRPK2, ZNF177, MAN2A2, CD74, KDM5C, MALT1, RALB, IDE, SYP, PASK, ALDH1B1, TTR, ABI1, SNRPD2,
DYRK1A, PTK2B, ATP5F1C, EIF4G2, CD33, MAFF, CLTA, LASP1, SLC35G6, CLCN6, ST3GAL6, CDKN2C, ICOSLG, IGLL1, CCL18, SLC2A5, PPP2R1B, IKBKE, CRYBB2, SSR2, EXT2, GOLGA2, PCDHGC5, SLC35B1, PDLIM3,
CRYBG1, REL, MCM7, EGR2, ARHGDIB, HIP1, AARS1, SRI, MKRN1, SMARCA1, EVI2B, BCKDHA, PSMB10, ARHGEF18, ZFHX3, LMAN2, RPA3, AKR1B1, FKBP5, SLC23A2, PGM3, SOD2, EDEM1, CLIC1, TNFAIP8,
EIF3K, ZCCHC14, ABL1, EEIG1, QTGAL, OSTF1, PSMC3IP, COL14A1, MT3, ABLIM1, VWA8, ITGAE, ARHGEF6, BMP1, FURIN, SUMO1, RPLP1, SUPT4H1, CCR7, KLF6, SGCE, JUND, HIF1A, PSMB5, PTPA,
RELB, PPP1R16B, FGFR2, CLDN5, COPS3, MX1, ACAP1, ECH1, H2AC17, RASGRP1, ATRN, PEBP1, EWSR1, MAPKAPK3, NDUFS8, GADD45B, TYMS, RUNX3, TMEM115, MCM4, KCNK1, ADA, NCKAP1L, EVI2A, ACP5,
KCTD20, H3-3B, ING2, GPR18, CDC6, STX3, WEE1, TOMM7, JPT2, POLR3G, ACVR2A, TOMM20, ALDH6A1, BRMS1, MAML1, TERF2, PPT2, RUVBL1, CDH2, PHTF2, LILRA2, NIPSNAP1, ERCC3, DGKA, ABCC5,
TNKS, PPIC, IP6K1, ETS1, KIF2C, BICRAL, NUP210, BCL2, UFD1, ENOSF1, PCDHGA12, FAS, SMYD5, ASPH, SPR, PATZ1, FLOT1, SERPINB2, CAMK4, IQCB1, RIMS3, FANCI, NAPA, POLD1, ATP5MG,
HYAL2, TNFSF8, CSNK2B, PEX5, UBL3, MARS1, CDC23, H2AZ1, ATP2A3, CCL22, SIT1, EHD1, HAS2, GOT2, HMGB2, BMERB1, SLC36A1, APOBEC3C, RPA2, TXN, CXCR2, CD72, SSR1, SEL1L, RCBTB2,
TECR, JOSD1, ANKRD7, P2RX5, ATP5MC3, CLDN18, ACP2, DGCR2, COX4I1, PCNA, COPB2, ELMO1, ZBTB5, TGFBR2, EBP, ZFP69B, GAP43, ABCB1, DDX51, GPER1, CD163, BDH1, MCM5, PCDHGA6, MCAT,
PPP1R11, CAD, TOMM40, PCDHGA10, PLCL2, HLX, TALDO1, ARHGAP25, SLC39A8, LGR5, CD22, LSP1, CSK, ADGRL3, SH2D2A, APOC2, CNTN5, GPI, COPE, VNN2, TMBIM6, SPON1, E2F2, GLRX, AL139022.1,
ISG20, CD47, SAFB, ALK, TSR2, HSPB1, RABGGTA, WDR45B, CEP131, PCDHGB2, CTTN, SKP2, ETF1, CYTH2, IDS, SLC25A11, PCDHGA7, AHCY, GTF2H1, RUSC1, RANBP3, PRRC2A, RFC3, FOXJ2, FBXO9,
CRIM1, PRIM1, ZFP36L1, KDM2A, LYN, MCM3, CYB5R3, PSMB9, HS2ST1, RGS16, CD79B, ARID5A, BCAT1, APLP2, IMP4, LY96, PLK3, ZNF157, SS18, NUDT1, ABCB4, CHAF1B, GNPDA1, CCL5, RXYLT1,
KDSR, RPL23, CD1C, CPD, SPIB, CDC42, BCAT2, AKAP8, TNNI2, SRSF2, SQSTM1, SLBP, RPL39L, ATG2A, VRK1, RAB11A, ARHGEF2, MYC, PAWR, ATP5ME, SERPINB7, SMARCA4, LRP8, GRIK2, ARID3A,
PHB2, CYB5B, DPAGT1, ZNF200, HAUS7, TTF2, POLE, RPS11, MX2, TULP3, SLPI, STX8, NFATC1, UQCRQ, RPA1, P4HA2, HES1, GDF11, RPRD2, TMEM131L, PCNT, ACYP1, ADD1, LPXN, CHSY1,
OSR2, ERCC2, XPO6, ESD, BST2, MINAR1, NPTN, RGS2, MICU1, REG1A, ATG9A, RBBP4, MBTPS1, ATF4, ERCC8, EIF2S2, STRA13, SIGLEC7, NUP153, SUN2, ANKMY2, CDC25A, PCDHGC4, ALDH2, GNA12,
PSPH, FSHB, STIM1, PTPN6, SDHA, CAT, TRADD, MT2A, MYL6, DUT, COL1A1, PPP1R15A, GRAP, ATP1A3, SLC5A6, RAD54L2, METAP1, PRKDC, DDX5, CUX1, TBC1D1, DHRS7, OSBPL3, ALCAM, SNN,
ZNF141, PCK2, CYB5A, ESYT1, ARHGEF17, SLC12A4, UBE2L6, CMA1, SH2B3, CLDND1, ARF1, BARD1, SEC23IP, BUD23, PIGB, N4BP1, CDK5, CREM, CILK1, SPRR2D, TGFB1, MCM6, TUBA4A, EIF2S3, DDOST,
SAP18, LILRB3, CDK1, GSDME, FGR, KDM5B, FSHR, HMGA1, RNF19B, TKT, MBTPS2, TOP1, CELSR3, EDRF1, PSMD7, EPS8, DPYSL2, WSB2, ELOVL5, NARS1, IL1RN, CS, DCAF8, PEX12, SSR4,
HPCAL1, SMAP1, ILF3, CDK11A, MYL6B, CCT8, MB, CLIC4, GNB5, CLSTN1, HNRNPL, TFEC, NINJ1, CD180, CNNM2, CHD1, DOLPP1, IRF4, PLD3, HTATIP2, VPS52, PTPN7, AIP, RACK1, CD38,
TP63, NFKB2, METTL3, PPP2R5A, OGG1, BCAR3, LETMD1, FUT8, MTOR, PAX2, TPGS2, ATP6V0D1, AP1B1, SYK, OSBP, PACSIN2, ARRB2, RNF126, ARHGAP45, PIGF, DELE1, MAP2K6, SMARCC1, SAXO6, RPS18,
TMEM147, POLE3, BMI1, GMFG, HMGN3, AMPD2, ODC1, NCAPD3, E2F1, CDK6, GSS, IGF2BP3, SEC61B, CIC, TSPAN7, ZKSCAN5, DECR1, GNG7, CUX2, USP13, PTTG1, PDCD4, HDAC9, DPYD, IDH3A,
SLC25A44, CDKN1A, CCZ1B, CSTB, MFN1, TFAP4, TNFRSF21, AQP8, TRIB1, PTBP3, ECI1, RNASEH2A, LAMP1, KCNN3, RSRP1, PTPRCAP, IPO13, LIMCH1, ARPC1B, MACF1, COX6C, NR4A1, ELANE, SARDH, SETDB1,
ATP5F1A, NCALD, SNRPA, ANXA2, LY86, CDK2AP2, CHST15, GCH1, IRF8, HSD17B10, SORBS2, ITPKB, ARHGEF10, TMED7, KLF9, WNT10B, PER1, RRM2, MTHFD2, GCDH, AC091390.3, SGK1, PDLIM7, ID3, PCDHGC3,
NFATC2IP, RGS1, SURF2, EFCAB11, CSPG5, HDAC1, BCKDHB, IKZF1, RFC5, POU2F1, NR4A3, GNA13, PTP4A2, CRY2, SFTPC, PISD, PIN1, ASXL1, CACNB1, GBP2, EIF2S1, AGGF1, BCL7A, NFKBIA, TK1,
UBE2C, SFI1, TJP2, TCF25, ATF2, SMG1, RHOH, DNMT1, GCNT2, TRIM23, NME1-NME2, LSS, CSF2RB, PHKB, VDAC3, PTPRC, CCND3, BANF1, PRMT2, PPIE, SAC3D1, PHLDA1, CCNT2, PHF21A, DDAH2,
ZNF76, COX8A, RNF167, PTOV1, TNIP1, RCE1, CHKA, SLCO2B1, FMNL1, NUDT21, POLE2, ABCB9, LIG1, GATD3, TIPARP, SMAGP, ADORA2A, NAB2, MAP3K12, ELOB, SRPK1, MLLT1, AGFG1, EIF4B, GCAT,
DDIT3, ZWINT, MAPKAPK2, ADCY7, SETBP1, COL4A6, HABP4, XPC, BLK, DENND3, FERMT2, ZNF146, CDKN3, NAGA, PTCH1, R3HCC1, TCF3, ANP32E, NCF4, LRBA, STMN1, MYCBP, RBFOX2, MYF6, ZMYND8,
SMARCB1, PAN2, TCL1A, FLNA, TAGLN2, RAB11B, PSMD4, ATF6, COQ9, SMARCD1, ST3GAL2, PRKD3, RBM38, RPL13, PALM2AKAP2, ACOT13, PCDHGA11, SSBP2, MAP1B, TMEM97, PCDHGA8, CALM1, MAP3K8, COG4, PTGES3,
RGS20, GLOD4, DNM3, IFT20, INPP4A, TESK1, OLFML1, AKR7A2, KIAA0930, BLVRB, FLI1, MS4A1, CBS, NDUFB5, TMC6, IRF2, STS, IFNA8, COX7A2L, GFPT1, CLEC2B, CHPF, TSLIG3A, RNF41, APOBEC3G,
RCAN2, IQSEC1, ARHGEF1, BTN3A3, KAT2A, VEGFB, MXI1, NASP, PML, ZNF212, LCAT, TCIRG1, SLC25A6, GRSF1, MFHAS1, EPB41, IFI16, IL2RG, OAS2, MMD, LEF1, DGUOK, CYBA, ASB9, IGBP1,
MIOS, C1S, TBX2, LRRFIP1, KHK, HIVEP1, CASK, POP5, NR1D1, PCDHGB6, CYTH1, ING1, ATP6V0A1, SETD4, CKAP4, ELK3, NTHL1, TSC22D2, NSD2, NEU1, ATP5PD, UBE2J1, TICAM1, TUBB2A, SLC2A3,
ADD3, CHEK2, PSME2, TBC1D5, GGA2, PRKCB, LYL1, DNAJC13, ADGRE5, NOL4, EEF2, BCL2L2, BCL11A, DNAJB2, SRP19, GM2A, INPP5E, NCAPD2, FZD6, POLA1, TCP1, BPGM, DCK, PCDHGA1, PCLAF,
HNRNPU, ARB2A, QPCT, PLA2G15, LPCAT1, PLEK, CRYZ, SRD5A1, PDE9A, MRTFA, OAS1, CENPS, GBE1, STAT1, PDE2A, GARRE1, MYB, TNFRSF17, NDUFB7, MAP2K5, CDC25B, DNAJB6, ARFGEF2, RLN2, PITPNB,
CASP8, ARL4C, PRKCD, PCDHGB4, SH3BP5, LAPTM5, SNAPC4, MINK1, EHMT2, GTF2I, PCDHGB1, EPB41L2, TRIM14, TRAF4, CD53, MYO9B, KLRK1, HOMER1, PCDHGA5, COA1, PLP2, PRKAR2B, GRK5, GNE, POGZ,
TRIM38, EP300, CDT1, FANCA, ZNF202, LAMB1, PHGDH, VCL, RXRB, PFDN1, TCEAL1, LCK, LEPROTL1, FOXN3, GPD2, AKAP13, SECTM1, GRN, TEC, MARK3, IL2RB, EGR3, EXTL2, HMG20B, DNAJA1,
ALOX5AP, EIF3F, KATNB1, TOB1, BUB1B, PRIM2, RAB14, CCL11, DHPS, PTPN1, CCNE2, INPP5B, PFKM, SKP1, PUDP, SUN1, NDUFV1, DLG1, BID, COL15A1, CYTIP, PRKCA, GATAD1, CSRNP2, TXNRD1,
KB-1995A5.13, GDI1, ZBTB33, N4BP3, PIM1, CD80, ACKR1, IPO8, PSMA6, EIF6, DSTYK, CCHCR1, PCGF1, NKG7, SLC1A1, SEC14L1, FGA, PKM, RARA, CXCL8, CD81, BBS4, TUBB3, HCFC1, AGPAT1,
TRIM25, PAQR4, TCOF1, TCAP, TELO2, CD300A, DMAC2L, CYP4A11, MAT2A, NCDN, LRRC15, GRHPR, GCNT1, PCDHGB7, GAS1, MPC2, IFI35, MGLL, G3BP2, CD200, ZNF467, RBL2, ARFRP1, TMEM106C, LTA4H,
ADGRE1, PCDHGA2, ST6GAL1, ACYP2, JADE2, FEN1, ASMTL, PTPN18, PSMD10, OAZ1, VAMP2, CTSA, XRCC1, GPLD1, PRDX2
